GO term: norepinephrine secretion
Species: Mus musculus
Database: Gene Ontology annotations
Description: The regulated release of norepinephrine by a cell. Norepinephrine is a catecholamine and it acts as a hormone and as a neurotransmitter of most of the sympathetic nervous system.
Identifier: GO:0048243
Synonyms: noradrenaline secretion
Parent terms: is a signal release; is a catecholamine secretion
Aspect: biological process
Evidence codes: IMP mutant phenotype; ISO sequence orthology

Genes annotated directly (2):
- Nisch (nischarin): involved in, ISO
- Comt (catechol-O-methyltransferase): acts upstream of or within, IMP PMID:12188925
